Transcription factor: PRDM1 (PR/SET domain 1)
Species: Homo sapiens
Database: ChEA3 tissue library, lymphatic
Content: genes co-expressed with the factor in samples of this tissue

Co-expressed genes (300):
TAGAP, SYTL3, PTGER4, TSC22D3, DUSP2, ASTL, CST7, PARP8, TBX21, WNT1, USP36, RUNX3, PBX4, PIK3IP1, ARL4C, RTP5, ZFP36L2, PFKFB3, PPP1R15B, TNFSF8, CXCR4, ZDHHC20P1, ADGRE5, TRAV14DV4, RP13-93L13.1,
ZNF831, RP11-779O18.2, CACNA1I, CALY, WNT10B, PHF1, NLRP3, ORAI1, SLC2A3, RP11-686D22.10, BICD1P1, CRYBG1, GPRIN3, TNFAIP3, ZNF331, IL10RA, AREG, HEATR9, TRAV4, TNFSF9, TRAV12-2, CNOT6L, GZMK, CDKN1B, SYNGAP1,
HECA, FTH1P22, TULP2, TTC16, C17orf107, TRAV5, PATL2, TRBV10-1, SLC7A5, MYBL1, GIPR, SLAMF6, SGTB, PNMA3, JUND, GZMH, TSPYL2, PMAIP1, RNF125, TRAV3, CCNH, PER1, ATXN7, ITK, DUSP5,
PDZD4, SFMBT1, RPL31P47, CCDC88C, GZMM, DTHD1, KRTAP12-3, RP11-475C16.1, VPS37B, DIP2A, S1PR5, NFKBIZ, CD69, HLA-F, PIK3R1, ITPRIPL1, BRDT, DUSP8, CEP120, SMAP2, PITPNC1, TPT1P7, ATG2A, CASP8, SH2D2A,
FCRL6, CTB-127M13.1, TRAV35, HELB, ZNF394, TRAV29DV5, TRAF1, CD5, DUSP1, PCNX2, BTG1, SIGLEC18P, PIGA, IFFO2, RP11-1094M14.8, TENT4B, SMIM35, TERF2IP, PIP4K2A, TNFRSF1B, TOB1, RGS1, KIF21B, CDHR1, PYHIN1,
RASA4CP, C4orf50, RASA3, HCG4P5, KLRF1, RPL4P1, TRIM39, SFI1, RGCC, RNF166, DENND1C, RNF222, TRAV8-6, NLRP1, JAKMIP1, LRRC8C, KDM6B, ZBTB25, TRMO, CDRT4, SLC34A1, PSTPIP1, LPAR2, SH2D6, TRAV27,
KAT2B, RP11-641C17.2, PPP2R2B, TSEN54, MARCHF9, JMJD7-PLA2G4B, SLFN14, TRAV8-1, DEDD2, CDR2, GRM2, BTG3, CD84, CRTAM, MCL1, CBX3P2, NSMCE3, TRAV12-3, TRAV6, TRAV24, ZFYVE28, CDC42SE1, RP11-213G2.3, CREM, TRAV17,
RPS2P24, SEMA4D, CCL3L3, CD300E, ZDHHC18, IQGAP2, IGLV3-13, TRAV25, STAT5A, ELF1, CCSER2, GPR155, TAFA1, STX16-NPEPL1, TTC22, ZNF815P, FAAHP1, CXorf65, KLHL32, CRTC2, TRABD2A, TRBV2, RP11-335F8.2, DOK2, FYN,
HCG4, IGLV3-12, PPP2R5C, CD28, ANKK1, GPA33, ABC13-47488600E17.1, ACSL6, DOC2GP, BTN3A1, ENO2, PDCD1, ITPKB, TENT5C, CCNT1, NFKBID, GML, CTLA4, SERPINB9, HERPUD2, NPC1, TRBV6-4, XPO6, HCG4P11, KANSL3,
CCL3L1, CORO7, TRBV3-1, MECP2, MTFP1, MRPL10, METRNL, TRBV6-8, SLFN11, FOSL2, TXNIP, COLGALT2, QRICH1, NR4A2, RNF19A, AC004985.12, TRBV6-3, RP1-130L23.1, GFI1, MADD, CHMP4BP1, TUBA4A, CCNHP1, GTPBP1, FGFBP2,
TRAV20, RASA2, ARRDC5, TTC39B, EOMES, JOSD1, CCL5, CD160, UBASH3A, LINS1, WIPF1, MATK, AC093162.5, RP1-34B20.4, YPEL1, TMEM244, CLIP4, ISG20, RINL, FCHSD1, SARAF, FKBP11, CLEC2D, DDB2, KRT17P8,
PNRC1, EMB, TMEM116, P2RY10, CD6, RAB39B, RP11-114H7.1, TMEM71, SRSF7, JUN, PHF12, RASAL3, H2BC20P, RASGRP1, EDARADD, YPEL5, KCNA3, RORA, ERCC5, TRIM14, ARGFXP2, CH17-8C20.5, CYTH1, CD226, LIME1
